Organism: Homo sapiens
Source: Enrichr library PFOCR Pathways 2023
Set type: genes read from a pathway figure of a published paper
Resource: https://pfocr.wikipathways.org/

Genes (15):
STAT2, ATF2, STAT1, MAVS, JUN, IRF9, MX1, USP15, ISG15, JAK1, CGAS, IFNAR1, IFNAR2, IRF3, TRIM25

Gene set: PMC5626595 F1
Study: PMC5626595
